Organism: Sus scrofa
Source: Gene Ontology annotations
Aspect: biological process
Evidence codes: IEA electronic annotation

Genes annotated directly (3):
- MESP1 (mesoderm posterior bHLH transcription factor 1): involved in, IEA
- ISL1 (ISL LIM homeobox 1): involved in, IEA
- SOX17 (SRY-box transcription factor 17): involved in, IEA

GO term: cardiac cell fate determination
The process involved in cardiac cell fate commitment. Once determination has taken place, a cell becomes committed to differentiate down a particular pathway regardless of its environment.
Identifier: GO:0060913
Parent terms: is a cell fate determination; part of cardiac cell fate commitment
